Organism: Mus musculus
Source: miEAA, GO Annotations indirect mature

microRNAs (23):
mmu-miR-546, mmu-miR-24-3p, mmu-miR-3106-5p, mmu-miR-1224-5p, mmu-miR-1188-5p, mmu-miR-667-3p, mmu-miR-149-5p, mmu-miR-362-3p, mmu-miR-503-5p, mmu-miR-329-3p, mmu-miR-340-5p, mmu-miR-1194, mmu-miR-7b-5p, mmu-miR-3082-5p, mmu-miR-26a-5p, mmu-miR-5110, mmu-miR-494-3p, mmu-miR-3089-5p, mmu-miR-1906, mmu-miR-1195, mmu-miR-3065-5p, mmu-miR-377-3p, mmu-let-7b-5p

microRNA set: clathrin-dependent synaptic vesicle endocytosis (GO:0150007)
